Gene list: Flexion contracture of hip
Species: Homo sapiens
Database: Enrichr library DisGeNET
Set type: genes associated with a disease
Resource: https://www.disgenet.org

Genes (21):
- MMP2 (matrix metallopeptidase 2)
- PIGY (phosphatidylinositol glycan anchor biosynthesis class Y)
- PTH1R (parathyroid hormone 1 receptor)
- ACTA1 (actin alpha 1, skeletal muscle)
- HSPG2 (heparan sulfate proteoglycan 2)
- LGI4 (leucine rich repeat LGI family member 4)
- RNU4ATAC (RNA, U4atac small nuclear)
- MYH3 (myosin heavy chain 3)
- NALCN (sodium leak channel, non-selective)
- SPEG (striated muscle enriched protein kinase)
- SELENON (selenoprotein N)
- COL2A1 (collagen type II alpha 1 chain)
- ESCO2 (establishment of sister chromatid cohesion N-acetyltransferase 2)
- KAT6B (lysine acetyltransferase 6B)
- TNNT1 (troponin T1, slow skeletal type)
- FKBP10 (FKBP prolyl isomerase 10)
- MAP3K7 (mitogen-activated protein kinase kinase kinase 7)
- ZBTB20 (zinc finger and BTB domain containing 20)
- SLC26A2 (solute carrier family 26 member 2)
- TRPV4 (transient receptor potential cation channel subfamily V member 4)
- SLC6A9 (solute carrier family 6 member 9)
